# SCML4 (Scm polycomb group protein like 4)

Organism: Homo sapiens
Source: ChEA3 tissue library, hematopoietic
Content: genes co-expressed with the factor in samples of this tissue

Co-expressed genes (300):
BNIP3P22, IL32, RP11-889L3.1, DFFB, ATP5MFP1, CORIN, MOGAT3, TCF23, IQANK1, SSTR2, TNFSF15, GGT6, FER1L4, CA6, DRAXIN, AKIRIN2P1, PLA2G4C, MOBP, SLC1A6, KIR3DX1, SLC28A2, RPS3AP26, RPL9P3, FLT3LG, SULT2A1,
ADAM29, PRKN, RPS3AP5, EEF1A1P13, XCL1, NPFFR1, CPT1C, HAP1, MANSC1, PRR27, SAMD5, TFAP4, RPL7P9, CD160, MAS1, TTC16, CTD-2192J16.15, CATSPERB, CA5A, KCTD19, NCR1, PGBD5, KCNK3, LRRC36, KRTAP5-5,
RP11-745I13.1, RNF207, KLRK1, TMC7, RPS3AP6, KLRD1, RP11-44F14.1, RP11-2I17.1, PIGR, NKAPL, HMGB1P39, ZNF382, EEF1A1P19, RNF222, FBXL8, CHST6, CX3CL1, CTD-2554C21.2, RP11-69L16.5, FAM153CP, CLCN2, CCNQP3, TSPAN10, KSR2, OR2L6P,
CFAP74, KRTAP5-7, GS1-115G20.2, LDLRAD1, RP13-130D24.1, RIMS2, HAMP, ARHGEF4, RP11-15J10.8, CXCR6, ZNF221, CENPVL1, RP11-141O19.1, PCDHB1, USHBP1, SYNPO2L, CCDC38, RP11-552J9.6, PDE4C, UBE2Q2P2, BMS1P7, RP11-680E19.1, SIRT2, KLC3, LRP2BP,
RPL3P2, EEF1A1P11, SLC29A4, SCIN, RP11-177A2.5, TRMT10B, EEF1A1P6, OR51E2, AC079250.1, RPL3P6, TRAV22, SHE, RPL21P119, ZNF843, YWHAQP5, RP11-16F15.2, RP1-34L19.1, MCMDC2, AAMDC, EEF1A1P9, TMEM130, SRGAP3, RP11-231P20.2, TNNT2, GTF2IRD2,
AC006386.1, AC012005.1, CCDC27, ITIH5, HES2, CLDN4, RP11-15G8.1, NDE1P2, RERG, TRMT44, RP11-355O1.7, RP11-778D9.4, SLC1A2, ZNF774, AC016712.1, P2RX5-TAX1BP3, CEP126, ASB18, CES4A, CD247, C3orf70, RPL7P23, CTC-543D15.1, FBLN7, SLC7A14,
C2orf92, IL2RB, FLJ42102, CTC-451P13.1, TXK, TNIP3, PTAFR, RP11-21G15.1, OPA3, SH2D1B, FITM2, ZDHHC8BP, ZHX3, ACE, TYRO3, TCEANC, HRG, CYP1A2, DPRXP1, RPL21P75, GTF2IRD1, RP11-208P4.1, DNAL1, AC110926.4, GHR,
ZFP14, RPL3P7, LEP, COA1, FLG2, TACC2, TIGIT, STMND1, CEACAM19, SYNE4, DENND2A, AC073657.1, ZNF157, CTRC, RP11-597G23.1, RPL7P1, LYPD5, ESR2, RPL21P11, RPS3AP49, C9orf85, FFAR2, SRSF12, SLC52A1, CSTL1,
AC007969.5, TLCD2, AC073065.3, DLGAP1, XKR9, VSTM4, MYH7B, Z97634.3, ADRB3, RAX2, TTLL9, RP11-286N22.8, KCNJ5, GALR1, RP11-175B9.2, PYGM, WTIP, RSPRY1, RP11-613M5.2, ZNF793, TMEM191C, RP11-492M23.2, ZNF716, GLB1L3, PFKM,
SLC51A, RP11-366M4.1, CCDC40, RAD52, FBXO27, PVRIG, ACOXL, LRRC74BNL, MPPED2, NPTXR, TRPV3, RP11-175B9.3, RPL7AP30, RNF157, SLC25A45, RP11-734J24.1, RP1-278E11.3, PTGR2, ZNF483, CCBE1, OTUD6A, PRELP, WNT9B, PCDHGA8, TTYH1,
PCDHGB8P, AC009967.3, SEPTIN1, MAPT, MACROD2, TSLIG3C, FMO9P, SCRG1, KIRREL3, EYS, PLPP2, TSTD1, LRIG2, EEF1A1P8, TINCR, LGI1, A1BG, NRXN3, AL354828.1, RP1-296G17.3, PCDHA5, RP11-173G21.1, SLC24A2, OTUD7B, XKR4,
NIPAL1, NLRP8, SLC25A42, FUT2, DACT3, RPL21P120, AC009491.2, TRBC2, CCDC200, RP11-424E7.3, RP11-267J23.1, ALDH1L1, ZNF19, RP11-330L19.2, SGF29, SERTAD1, BMPR1A, RP13-585F24.1, KLRC1, SEC14L6, AC010468.1, RP5-961K14.2, TPTE2P2, RBFOX3, FBXW10
